Set: regulation of carbohydrate biosynthetic process
Species: Homo sapiens
Database: Harmonizome dataset GO Biological Process Annotations 2023
Description: Any process that modulates the frequency, rate or extent of the chemical reactions and pathways resulting in the formation of carbohydrates. (Gene Ontology, GO_0043255)
Link: http://amigo.geneontology.org/amigo/term/GO_0043255
Set type: biological process
Association: gene-biological process associations from curated gene annotations
Measurement: association by literature curation

Genes (8):
SDHAF3, OGT, SELENOS, ZNF692, FBP1, DGKQ, PDK2, GNMT
